normal pressure hydrocephalus
Homo sapiens, Alliance of Genome Resources disease annotations

A communicating hydrocephalus characterized by normal cerebrospinal fluid pressure, gait instability, cognitive decline, and impaired bladder control. Onset is usually in late adulthood.

Identifier: DOID:1572
Synonyms: Hakim's syndrome; Hakim syndrome; low pressure hydrocephalus; NPH; NPH (normal pressure hydrocephalus)
Parent terms: is a hydrocephalus; is a communicating hydrocephalus
Child terms with annotated genes: normal pressure hydrocephalus 1 (1)
Evidence codes: IEA electronic annotation

Associated genes (3):
- AK9 (adenylate kinase 9): implicated via orthology, IEA based on Ak9 (Mmu)
- CFAP43 (cilia and flagella associated protein 43): implicated via orthology, IEA based on Cfap43 (Mmu)
- CWH43 (cell wall biogenesis 43 C-terminal homolog): implicated via orthology, IEA based on Cwh43 (Mmu)
